abnormal adipose tissue amount
Mus musculus (genes given as human orthologs), Harmonizome dataset MPO Gene-Phenotype Associations

more or less than the normal total amount of connective tissue composed of fat cells (Mammalian Phenotype Ontology, MP_0005452)

Link: http://www.informatics.jax.org/searches/Phat.cgi?id=MP:0005452
Set type: phenotype
Association: gene-phenotype associations from phenotyping studies of knockout mice
Measurement: association by various assays depending on phenotype

Genes (511):
ABCA7, ACACB, ACHE, ACOT11, ACOT13, ACTA1, ADAM12, ADAMTS1, ADCY3, ADCYAP1, ADIPOQ, ADIPOR1, ADIPOR2, ADRA1B, ADRB3, ADRM1, AEBP1, AGL, AGPAT2, AGRP, AGT, AHCYL1, AHNAK, AKAP9, AKT1,
AKT2, ALG13, ALMS1, ALPL, AMACR, AMER1, ANGPTL2, ANGPTL4, ANGPTL6, ANKRD26, APOC3, APOE, AR, ARHGAP1, ARHGAP5, ARHGEF4, ARID5B, ARL6, ARPC2, ARRDC3, ARSB, ASIP, ASPA, ATN1, ATRN,
B4GALT1, B9D1, BAG3, BAZ1B, BBS1, BBS4, BBS5, BCAT2, BCKDK, BGLAP, BMAL1, BRAF, BRCA1, BRD2, BRS3, BSCL2, BSX, BUB1B, C3, CACNA1S, CAMKK2, CARTPT, CAV1, CAVIN3, CBL,
CBX6, CBY1, CCDC80, CCL13, CCL25, CD14, CD200, CD36, CDH23, CDKAL1, CDKN1A, CDKN1B, CEACAM1, CEBPA, CEBPB, CELSR1, CEP19, CERS6, CES1, CHAD, CHD2, CHD7, CHRNA9, CIDEA, CIDEB,
CIDEC, CISD2, CLOCK, CLPS, CLTRN, CNOT3, CNR1, COL1A1, COL2A1, COL4A5, COL5A3, CPE, CREB3L1, CREBBP, CRH, CRHR2, CRTC1, CRTC3, CSF2, CSHL1, CTF1, CUL7, CUX1, CXCL14, CYB5R4,
CYP11B2, CYP19A1, CYP20A1, DBN1, DDI2, DDIT3, DDR2, DGAT1, DGAT2, DHCR24, DKC1, DLG2, DLG4, DLL1, DMD, DMXL2, DNAJC15, DNAJC3, DNASE1L2, DOCK7, DOK1, DPT, DRD3, DSG1, DSG3,
DSG4, DUOX2, DUSP1, DUSP3, E2F1, E2F3, EBF1, EFEMP1, EIF2B5, EIF4EBP1, EIF4H, EIF6, ELMOD1, EPG5, EPM2A, ERCC1, ERCC2, ERP44, ESR1, ESR2, ESRRA, ESYT3, EWSR1, FABP3, FABP5,
FBN1, FBXO11, FECH, FEN1, FFAR4, FGF10, FGF21, FGL1, FOXC2, FOXO1, FTO, G0S2, GABBR1, GAMT, GATM, GCGR, GDF15, GDF3, GHR, GHRHR, GHRL, GHSR, GLP1R, GLRA1, GNAS,
GPAM, GPBAR1, GPD2, GPM6A, GPR12, GPR21, GPR22, GPR26, GPR37, GPR39, GPR50, GPR68, GPRC6A, GPSM1, GRIN2D, GRM1, GRM5, GRM8, GSK3A, GTF2IRD1, GUCY2C, GUSB, HADH, HDC, HELLS,
HEXB, HMGA2, HNF1A, HRH1, HRH3, HTR2C, HTR4, HTR6, HTRA2, ID2, IDUA, IGFBP3, IKBKG, IL18, IL1R1, INS, INSIG1, INSR, IRS1, IRS2, ITPRID2, KAT6B, KCNJ11, KCNJ12, KDM3A,
KIAA1549L, KL, KLB, KLF15, KLF3, KMT2B, KMT2E, KMT5B, KPTN, KRT71, KSR2, LBR, LCLAT1, LDLR, LEF1, LEP, LEPR, LEPROT, LGALS12, LGI1, LIN28A, LIPA, LIPE, LMNA, LPAR1,
LPIN1, LRIG1, LRRN3, LTBP1, MAPK8, MARK2, MARK3, MARK4, MBD5, MBOAT4, MC2R, MC3R, MC4R, MCHR1, MCM2, MCOLN1, MECOM, MFSD2A, MIR378A, MLXIPL, MMP14, MOGAT2, MPI, MPV17, MRAP2,
MSTN, MTA1, MTARC2, MTOR, MYBPC3, MYC, MYO6, MYO7A, MYOG, MYSM1, NCOA3, NCOR1, NCOR2, NEB, NEIL1, NHLH2, NIPBL, NMUR2, NOS2, NOS3, NOX3, NPTN, NPY1R, NPY2R, NPY4R,
NPY5R, NPY6RP, NQO1, NR1H4, NR2C2, NR2E1, NSUN2, NTS, NTSR1, NXN, OPA1, OPA3, OPRM1, OSMR, OSTM1, P2RX6, PAM, PCK1, PCNA, PCSK1, PDE3B, PDS5A, PDS5B, PDYN, PEDS1,
PFN1, PGF, PHEX, PHF2, PHIP, PHYH, PIK3C2A, PIP4K2B, PITX1, PITX3, PKNOX1, PLA2G1B, PLAU, PLIN1, PLIN2, PLVAP, PNLIP, PNN, PNPLA2, PNRC2, POLG, POMC, POU3F2, PPARD, PPARG,
PPARGC1A, PPARGC1B, PPM1L, PPP1R3A, PRDM4, PREP, PRKAB2, PRKAR2B, PRKCE, PRKG1, PRLH, PRLHR, PROX1, PSIP1, PTHLH, PTPN1, PTPN2, PYY, RAB6B, RAD23B, RAI1, RAPGEF3, RASGRF1, RASSF9, RBL1,
RDH16, RETREG3, RGN, RGS4, RGS5, RHBDF1, RLN3, RNF10, ROCK1, ROR2, RPGRIP1L, RPS6KA3, RRAS2, RRM2B, RUNX3, RYR1, SAMD4A, SAT1, SCD, SCP2, SDC3, SEC61A1, SERPINE1, SERTAD2, SFRP1,
SFRP2, SGMS1, SH3KBP1, SH3PXD2B, SIK3, SIM1, SIRT1, SIRT3, SIRT6, SIRT7, SLC12A2, SLC13A5, SLC16A1, SLC20A2, SLC25A21, SLC25A25, SLC25A30, SLC2A4, SLC30A7, SLC38A10, SLC3A1, SLC5A2, SLC6A19, SMCO2, SMTN,
SNAP47, SNRPN, SOCS3, SOD2, SOX8, SPART, SPTB, SQSTM1, SRA1, STAG1, STARD13, STAT5B, STEAP4, SYT1, TBC1D1, TCF7L2, TERF2IP, TGFB1, TGFBR2, THRA, TK2, TKT, TLR2, TLR4, TLR5,
TMEFF2, TMUB1, TNF, TNIK, TNS2, TOM1L2, TP53, TPGS1, TRAF2, TRIB1, TRPC3, TRPV1, TSN, TTLL4, TUB, TWIST2, UBB, UBE3B, UBR1, UCP1, UMOD, UNC79, USH1C, USP38, VGF,
VIPR2, WHRN, WRN, XDH, XPNPEP1, XYLB, ZDHHC13, ZEB1, ZFAND5, ZFP36, ZMPSTE24
